Organism: Homo sapiens
Source: Harmonizome dataset HMDB Metabolites of Enzymes
Set type: metabolite
Association: protein-metabolite associations by manual literature curation
Measurement: association by literature curation

Genes (34):
PNLIPRP2, MOGAT3, LIPE, APOA5, DGAT2, APOC3, CEL, CPT2, SLC27A1, CES1, CD36, MGLL, CPT1A, APOA4, MOGAT2, CPT1B, LIPG, LIPF, PLB1, APOA1, APOE, LIPA, APOB, PNLIPRP1, DGAT1,
MTTP, LPL, PNPLA4, P4HB, CETP, PNPLA3, MOGAT1, PNLIP, LIPC

Set: TG(22:1(13Z)/20:5(5Z,8Z,11Z,14Z,17Z)/22:4(7Z,10Z,13Z,16Z))
Link: http://www.hmdb.ca/metabolites/HMDB51858
